negative regulation of viral transcription
Gallus gallus, Gene Ontology annotations

Any process that stops, prevents, or reduces the frequency, rate or extent of viral transcription.

Identifier: GO:0032897
Synonyms: down regulation of viral transcription; down-regulation of viral transcription; downregulation of viral transcription
Parent terms: is a regulation of viral transcription; is a negative regulation of viral process
Regulates: negatively regulates viral transcription
Aspect: biological process
Evidence codes: IEA electronic annotation

Genes annotated directly (2):
- HEXIM1 (hexamethylene bisacetamide inducible 1): involved in, IEA
- LARP7 (La ribonucleoprotein domain family member 7): involved in, IEA
